lysosomal transport (GO:0007041)
Caenorhabditis elegans, WormEnrichr library GO Biological Process 2018

Set type: genes annotated to a Gene Ontology biological process

Genes (9):
cup-5, haf-9, haf-4, stam-1, vps-52, vps-51, gop-1, arl-8, rab-7
